visceral heterotaxy
Drosophila melanogaster, Alliance of Genome Resources disease annotations

A physical disorder characterized by the abnormal distribution of the major visceral organs within the chest and abdomen.

Identifier: DOID:0050545
Synonyms: asplenia syndrome; asplenia syndromes; asplenia with cardiovascular anomalies; bilateral right-sidedness sequence; heterotaxia; heterotaxia syndrome
Parent terms: is a physical disorder; is a congenital heart disease; is a syndrome; is a splenic disease; is a Multiple Abnormalities
Child terms with annotated genes: visceral heterotaxy 1 (1); visceral heterotaxy 4 (1); right atrial isomerism (2); visceral heterotaxy 5 (2); Visceroatrial Heterotaxy, Autosomal Recessive (3)
Evidence codes: IEA electronic annotation

Associated genes (25):
- Fur2 (Furin 2): implicated via orthology, IEA based on Pcsk5 (Mmu)
- Rfx (Rfx): implicated via orthology, IEA based on Rfx3 (Mmu)
- Cc2d2a (Coiled-coil and C2 domain containing 2A): implicated via orthology, IEA based on Cc2d2a (Mmu)
- sli (slit): implicated via orthology, IEA based on Slit2 (Mmu)
- Ccdc39 (Coiled-coil domain containing protein 39): implicated via orthology, IEA based on Ccdc39 (Mmu)
- CG7568 (uncharacterized protein): implicated via orthology, IEA based on Daw1 (Mmu)
- gudu (gudu): implicated via orthology, IEA based on Odad2 (Mmu)
- CG3860 (uncharacterized protein): implicated via orthology, IEA based on osbpl1a (Dre)
- CG7766 (uncharacterized protein): implicated via orthology, IEA based on phka2 (Dre)
- BicC (Bicaudal C): implicated via orthology, IEA based on Bicc1 (Mmu)
- Megf8 (Multiple EGF like domains 8): implicated via orthology, IEA based on Megf8 (Mmu)
- CG15923 (uncharacterized protein): implicated via orthology, IEA based on Tmem67 (Mmu)
- COX5A (Cytochrome c oxidase subunit 5A): implicated via orthology, IEA based on cox5aa (Dre)
- AP-1-2beta (Adaptor Protein complex 1/2, beta subunit): implicated via orthology, IEA based on Ap1b1 (Mmu)
- opa (odd paired): implicated via orthology, IEA based on Zic3 (Mmu), zic3 (Dre)
- Cep290 (Centrosomal protein 290kDa): implicated via orthology, IEA based on Cep290 (Mmu)
- Taz (Tafazzin): implicated via orthology, IEA based on tafazzin (Dre)
- Dhc93AB (Dynein heavy chain at 93AB): implicated via orthology, IEA based on Dnah11 (Mmu)
- kl-3 (male fertility factor kl3): implicated via orthology, IEA based on Dnah5 (Mmu)
- l(2)gd1 (lethal (2) giant discs 1): implicated via orthology, IEA based on cc2d1a (Dre)
- CG9313 (uncharacterized protein): implicated via orthology, IEA based on Dnai1 (Mmu)
- put (punt): implicated via orthology, IEA based on ACVR2B (Hsa), Acvr2b (Mmu)
- CG10958 (uncharacterized protein): implicated via orthology, IEA based on Drc1 (Mmu)
- Dnaaf3 (Dynein axonemal assembly factor 3): implicated via orthology, IEA based on Dnaaf3 (Mmu)
- Dhc1 (Dynein heavy chain 1): implicated via orthology, IEA based on Dnah5 (Mmu)

Further genes annotated to more specific terms (4):
- CG10064 (uncharacterized protein)
- CG11449 (uncharacterized protein)
- CG7352 (uncharacterized protein)
- mav (maverick)
